Transcription factor: ZNF410 (zinc finger protein 410)
Species: Homo sapiens
Database: ChEA3 tissue library, ovary
Content: genes co-expressed with the factor in samples of this tissue

Co-expressed genes (300):
ANXA7, CDC42, GSKIP, PSMA1, MRPS10, PSMA6, VPS35, PSMD10, IFT52, SRSF3, FAM204A, CGRRF1, SNAPIN, PSMA5, EIF3I, MDH1, PSMB1, COPS4, LYSET, PRDX3, PRKRA, RAB18, DCPH1, ATG5, SKP1,
TCTN3, HSBP1, MYL12B, CEP20, TSN, GHITM, BTBD10, API5, GNAI3, TIMM23, SARNP, PSMB3, PEX3, PPIL1, PPP2R5C, SRP9, BZW1, VPS26A, DNAJC8, CLIC1, XRCC5, UBE2N, C14orf119, TMTC3, VTA1,
SUMO1, CALM2, HDDC2, GLRX3, ATP6V1D, SEPTIN2, CAP1, GABARAPL2, LAMTOR3, ILF2, CHMP5, DNM1L, PSMA4, LZIC, IER3IP1, SMARCE1, CTNNA1, TXNL1, RAB9A, SLC35A1, THAP1, DSTN, RBBP9, HAUS1, DAD1,
SET, ASNSD1, CIAPIN1, CLDND1, ZMPSTE24, ATP6V1G1, PPA2, TMED2, GNG10, NUTF2, SLC71A1, GLO1, ATP5F1C, AAGAB, TXNDC12, UBE2A, COX7A2, PSMB4, EIF2S1, AL022067.1, UBE2D3, PSMC6, COMMD8, COXFA4, VAMP3,
RTCB, OAT, CCT2, COMMD3, MYL6, ATP5PO, GOLGA7, PSMD14, SPCS1, VDAC3, GNG12, VBP1, MTCH2, SNX6, TWF1, MYNN, HIGD1A, WSB2, GDI2, MRPS35, RABL3, CKS2, CYB5B, DRAM2, SNW1,
CDC23, CAPZA2, PSEN1, FASTKD2, ZNF271P, SAP18, PSMA2, EIF5, FECH, ATP6V1E1, PSMG2, DDOST, RAP1GDS1, COMMD10, RPF2, TIMM17A, DYNLT1, RBX1, NCOA4, SEC23B, ANAPC16, ARPC3, NRAS, REEP5, RAN,
CAPZA1, INTS14, STT3A, ATP6V0E1, NOP10, ZNF468, TMBIM6, NDUFV2, TRAPPC13, SUCLA2, KARS1, DNAJA2, ECHDC1, COQ10B, CNOT9, CD63, VPS29, MFF, SHLD3, TMEM50B, ORMDL1, XRN2, SUCLG1, NDUFA12, RNFT1,
CIBAR1, LRIF1, ANKRD40, MIER1, ATP5PB, REEP3, PSMD1, AP3S1, MMADHC, ORC3, ERGIC2, C3orf38, MRPL44, HMGN2, ZCCHC17, MRPL39, IST1, LDHA, TCP1, NAA20, ATRAID, EIF4E, BFAR, PFDN1, YARS2,
SHOC2, AP5M1, C1GALT1C1, PYURF, H3-3B, BBS4, RAMAC, FOXN2, MRPS7, CCNC, XRCC6, SNX3, HIKESHI, SMU1, ATP5F1A, MOSPD1, ACTL6A, COMMD2, PCMT1, YTHDF2, DGUOK, TMEM60, RAB11A, KANSL2, GPN1,
RNF141, PGM3, SC5D, DDX50, DERL2, POLR2B, OLA1, ALDH18A1, CDC123, M1AP, ZNF816, AGPS, PSMB7, BABAM2, PSMC2, MOB4, PRDX1, SNRNP40, POLR2K, POMP, FBXO3, RBM18, C5orf15, VDAC1, SYT16,
SDHD, COX16, RP1-95L4.4, PSMD7, S100A6, ARL8B, ARL6IP5, EMC3, RPAP3, VCP, ANXA1, ARFIP1, TGDS, WASHC3, ORC5, VDAC2, INTS7, COX7A2L, CASP7, ISCA1, PDHB, RAB5A, TIMCC, PSMC1, ABCD3,
FAM229B, PCNP, TCEAL1, CUEDC2, C2orf76, PSENEN, UQCRC2, ATP6AP2, ADNP2, UBC, PSMB2, RNF138, PSMB5, TMEM106C, RP11-235D19.4, STAMBP, SGCE, ANXA5, ARF4, SOCS6, TMEM14A, PPT1, NAE1, MAPK6, BTF3L4P2
